Osteoclast Mus musculus WP454
Mus musculus, Enrichr library WikiPathways 2016

Set type: genes taking part in a curated pathway
Resource: http://www.wikipathways.org/index.php/Download_Pathways

Genes (13):
- Atp6v1g1 (ATPase, H+ transporting, lysosomal V1 subunit G1)
- Ctsk (cathepsin K)
- Gpr68 (G protein-coupled receptor 68)
- Ifnar1 (interferon (alpha and beta) receptor 1)
- Ifnb1 (interferon beta 1, fibroblast)
- Itgb3 (integrin beta 3)
- Pdgfb (platelet derived growth factor subunit B)
- Spp1 (secreted phosphoprotein 1)
- Slc9a1 (solute carrier family 9 (sodium/hydrogen exchanger), member 1)
- Tnfrsf11a (tumor necrosis factor receptor superfamily, member 11a, NFKB activator)
- Tnfrsf11b (tumor necrosis factor receptor superfamily, member 11b (osteoprotegerin))
- Tnfsf11 (tumor necrosis factor (ligand) superfamily, member 11)
- Trpv5 (transient receptor potential cation channel, subfamily V, member 5)
